Organism: Homo sapiens
Source: miEAA, NPInter mature

microRNAs (23):
- hsa-miR-103a-2-5p
- hsa-miR-107
- hsa-miR-1301-3p
- hsa-miR-1470
- hsa-miR-148a-3p
- hsa-miR-148b-3p
- hsa-miR-152-3p
- hsa-miR-154-3p
- hsa-miR-1913
- hsa-miR-203a-3p
- hsa-miR-29a-3p
- hsa-miR-30a-3p
- hsa-miR-30b-3p
- hsa-miR-30c-1-3p
- hsa-miR-30d-3p
- hsa-miR-30e-3p
- hsa-miR-409-5p
- hsa-miR-488-3p
- hsa-miR-520g-3p
- hsa-miR-520h
- hsa-miR-548t-5p
- hsa-miR-761
- hsa-miR-921

microRNA set: MYH11
